Organism: Danio rerio
Source: FishEnrichr library Phenotype GeneRIF
Set type: genes linked to the term through PubMed papers that mention both

Genes (9):
- ntrk2b (neurotrophic tyrosine kinase, receptor, type 2b)
- casp8 (caspase 8, apoptosis-related cysteine peptidase)
- ntrk1 (neurotrophic tyrosine kinase, receptor, type 1)
- col4a5 (collagen type IV alpha 5 chain)
- 192346
- wdr81 (WD repeat domain 81)
- ntrk3a (neurotrophic tyrosine kinase, receptor, type 3a)
- col4a6 (collagen, type IV, alpha 6)
- ntf3 (neurotrophin 3)

Set: Purkinje cell
